Highly expressed in Smooth muscle cell lung
Homo sapiens, miEAA, Cellular miRNAome Highly expressed mature

microRNAs (11):
- hsa-miR-127-3p
- hsa-miR-92a-3p
- hsa-miR-222-3p
- hsa-miR-30a-5p
- hsa-let-7a-5p
- hsa-miR-100-5p
- hsa-miR-21-5p
- hsa-miR-10a-5p
- hsa-miR-125b-5p
- hsa-miR-22-3p
- hsa-let-7f-5p
